Curated Gene Ontology annotations of one organism
Evidence codes: IDA direct assay; ISS sequence or structural similarity

alpha,alpha-trehalose-phosphate synthase (GDP-forming) activity (molecular function, GO:0047260)
- otsA (Trehalose-6-phosphate synthase): enables, ISS

alpha,alpha-trehalose-phosphate synthase (UDP-forming) activity (molecular function, GO:0003825)
- otsA: enables, ISS

magnesium ion binding (molecular function, GO:0000287)
- serB (Phosphoserine phosphatase): enables, IDA PMID:21359836

protein homodimerization activity (molecular function, GO:0042803)
- pheA (Prephenate dehydratase): enables, ISS

carbohydrate phosphorylation (biological process, GO:0046835)
- mak (Maltokinase): involved in, ISS

trehalose biosynthetic process (biological process, GO:0005992)
- mak: involved in, ISS

cell surface (cellular component, GO:0009986)
- groEL2 (Chaperonin GroEL 2): located in, ISS

Organism: Mycobacterium avium 104
